Organism: Danio rerio
Source: Alliance of Genome Resources disease annotations
Evidence codes: IEA electronic annotation

Associated genes (3):
- hrasa (HRas proto-oncogene, GTPase a): implicated via orthology, IEA based on HRAS (Hsa)
- hrasb (HRas proto-oncogene, GTPase b): implicated via orthology, IEA based on HRAS (Hsa)
- nras (NRAS proto-oncogene, GTPase): implicated via orthology, IEA based on NRAS (Hsa)

Disease: large congenital melanocytic nevus
A skin disease characterized by the presence at birth of a pigmented skin lesion composed of melanocytes of more than 20 cm in projected adult diameter that has material basis in somatic mutation in the NRAS gene on chromosome 11p15.5.
Identifier: DOID:0111359
Synonyms: CMNS; congenital melanocytic nevus syndrome, somatic; congenital pigmented nevus; Giant congenital melanocytic nevus; GIANT CONGENITAL PIGMENTED NEVUS; giant pigmented hairy nevus
Parent terms: is a physical disorder; is a Skin Neoplasms; is a Pigmented Nevus
